coronary vasculature development
Macaca mulatta, Gene Ontology annotations

The process whose specific outcome is the progression of the blood vessels of the heart over time, from its formation to the mature structure.

Identifier: GO:0060976
Synonyms: cardiac blood vessel development; cardiac vasculature development; coronary blood vessel development; heart blood vessel development; heart vasculature development
Parent terms: is a blood vessel development; part of heart development
Child terms with annotated genes: cardiac vascular smooth muscle cell differentiation (3); coronary vasculature morphogenesis (5)
Aspect: biological process
Evidence codes: IBA biological aspect of ancestor; IEA electronic annotation; ISS sequence or structural similarity

Genes annotated directly (4):
- CFC1 (cryptic, EGF-CFC family member 1): involved in, IBA
- BMP4 (bone morphogenetic protein 4): involved in, IEA
- APLNR (apelin receptor): involved in, IEA; ISS
- CRIPTO (cripto, EGF-CFC family member): involved in, IBA

Further genes annotated to more specific terms (7):
- GATA6 (GATA binding protein 6)
- LRP2 (LDL receptor related protein 2)
- MESP1 (mesoderm posterior bHLH transcription factor 1)
- NOTCH1 (notch receptor 1)
- PDGFRB (platelet derived growth factor receptor beta)
- SPRED1 (sprouty related EVH1 domain containing 1)
- TGFBR1 (transforming growth factor beta receptor 1)
